Organism: Candida tropicalis MYA-3404
Source: Gene Ontology annotations
Aspect: cellular component
Evidence codes: IEA electronic annotation

Genes annotated directly: located in, IEA (4):
QCR9, COX4, SDH4, CTRG_04772

Further genes annotated to more specific terms (32):
COX6, MCI4, PET9, TOM20, SLP2, TIM13, MIM1, TIM10, TOM22, TIM12, TIM9, COX17, TIM44, YDJ1, TOM40, CTRG_05812, POR1, CTRG_05324, TIM8, CTRG_02351, MDM34, CTRG_03104, TIM17, TIM23, SAM37,
CTRG_03550, CTRG_04392, TOM7, COX13, SCO1, CTRG_04402, CTRG_04330

GO term: mitochondrial envelope
The double lipid bilayer enclosing the mitochondrion and separating its contents from the cell cytoplasm; includes the intermembrane space.
Identifier: GO:0005740
Parent terms: is a organelle envelope; part of mitochondrion
Child terms with annotated genes: mitochondrial intermembrane space (6); mitochondrial membrane (26)
